Gene list: PMC4552674-pone.0136569.s004.xlsx-Blad1-DOWNSTREAM MOLECULES OF KLF2 KLF2
Species: Homo sapiens
Database: Enrichr library Rummagene transcription factors
Study: PMC4552674
Set type: gene sets mined from supplementary tables of open-access papers
Resource: https://rummagene.com/

Genes (28):
BCL3, ANGPT2, FABP4, ITGB5, PTGS2, ID1, DLL1, SLCO2A1, APLNR, KDR, PROS1, CXCR4, UGDH, NQO1, F3, CD93, LEPR, MT2A, RGS3, MT1X, TBX5, HYAL2, ADM, GADD45A, ACE,
PPARG, CCL2, SERPINE1
